Organism: Macaca mulatta
Source: Gene Ontology annotations
Aspect: biological process
Evidence codes: IEA electronic annotation

Genes annotated directly (1):
- LONP1 (lon peptidase 1, mitochondrial): involved in, IEA

GO term: oxidation-dependent protein catabolic process
The chemical reactions and pathways resulting in the breakdown of a protein or peptide by hydrolysis of its peptide bonds, initiated by the oxidation of one or more amino acid residues in the protein.
Identifier: GO:0070407
Synonyms: oxidation-dependent protein breakdown; oxidation-dependent protein catabolism; oxidation-dependent protein degradation; oxidation-dependent proteolysis; oxidized protein catabolic process
Parent terms: is a modification-dependent protein catabolic process
